microRNA set: 1-phosphatidylinositol-3-phosphate 5-kinase activity (GO:0000285)
Species: Mus musculus
Database: miEAA, GO Annotations indirect mature

microRNAs (2):
- mmu-miR-9-5p
- mmu-miR-340-5p
